Focal Emphysema
Homo sapiens, DisGeNET, all sources

UMLS: C2350878
Class: Disease or Syndrome

Score 0.3 or more (12):
AGER, CYP2A6, ELN, EPHX1, HMOX1, ITGB6, MMP2, MMP9, MMP12, SERPINA1, TGFB1, TNF
